Organism: Homo sapiens
Source: Enrichr library Rummagene transcription factors
Set type: gene sets mined from supplementary tables of open-access papers
Resource: https://rummagene.com/

Genes (336):
CRIM1, H4C14, NAALAD2, ENSA, ARHGEF17, PTGR3, SKA2, NMU, NANOGP8, E2F5, DTNA, USO1, MTF2, BAMBI, H4C3, IRX2, LIN28A, KIF2C, RRAS, CCND1, REST, DSCC1, SFRP1, RPL9, SALL1,
RAD54B, BDH1, AK3, BAX, GCNT2, LIAS, CBX5, JARID2, OGA, RPL17, ALDH7A1, LHX2, COPB1, LEFTY1, VRTN, FKBP14, GAD1, APEX1, PPP2R3A, POLR3G, CYB5R2, POLR3E, UGT8, HNRNPA1L2, SLC3A2,
DHFR2, SRSF7, TALDO1, BMP5, ZNF486, PCDH17, CDC7, TRIM16, EPM2AIP1, PAK1, KIF23, DPYSL3, ZIC2, PIR, CHST6, NUCKS1, PRKAR2B, H4C13, SERPINA1, BTG1, SC5D, HNRNPA1, H4C2, HBG2, RGS4,
TTF2, ID1, FRAT2, PCSK5, FMO4, ZNF735, RPS18, FOXD3, RIF1, JADE1, FGF2, ANP32A, STC1, H2BC13, ZIC1, GJA1, HAND1, SLC7A5, CCN1, HLTF, PLEKHA8P1, EOMES, HOXA1, TCF7L1, NANOGP1,
SKIL, PPP2R1B, KLHL13, TFAP2C, FZD7, FGFR2, MIDEAS, THBS3, TIMP4, PLEKHA4, JPT1, BCAT1, OIP5, SEMA3A, LOXL2, BMPR2, GNA13, ICMT, ROR1, GLI3, H4C5, FZD1, CASP3, COL12A1, HBG1,
NAE1, PPM1B, PPAT, RRAGD, CENPE, FOXN3, FUS, HIKESHI, MAT2B, SNURF, CA14, BMP7, HESX1, PRDX1, CDH3, HOXC4, KDR, NFE2L3, FZD10, GPC6, HSP90AB3P, EPB41L4B, AJAP1, ZNF679, CBX3,
PIPOX, BMAL2, PLEKHA8, PCYT1B, NUSAP1, MEIS1, H4C6, MNDA, SSR4, MTSS1, CLIC4, IDO1, UBE2C, ISL1, CDC14B, HSP90AB1, RMI1, SLC7A7, PNISR, PCOLCE, ZFHX3, CHEK2, OBI1, H4C4, SNRPD3,
CDC45, FGFR1, CA4, DKK1, DPPA4, MEGF8, DPP3, SAT1, NEDD9, PPP1R17, HBE1, MAGED2, GBF1, CDC42EP5, LRP2, PWP1, SCG3, ARFGEF1, CDC14C, TIA1, SOS2, H2AX, EXOSC5, PRSS8, HELLS,
GABARAP, DDX21, TPM3, SOX2, AGO2, HNRNPA1L3, VWA5A, EXOSC9, OAZ2, ZNF296, ZNF506, ATF3, EFEMP2, PRNP, GALNT3, SCNN1A, SLC39A1, HNRNPL, ZNF722, POU2F1, PMAIP1, LRRN1, CXCL5, SS18L2, ZNF281,
CXCL6, BCL9, CHST5, G3BP1, RASL11B, PIF1, MAB21L1, CER1, ERBB2, WBP11, GRK3, H4C8, ENPP2, RGCC, ALPL, SLC24A3, CCN2, PRDM14, LARP7, NELL1, SULF1, CEP41, CYP1A1, EXOC5, FOXP1,
CTH, ZIC3, DUSP6, DHFR, SEMA6A, EPHA1, KLF5, PLPP1, SINHCAF, SET, ZFP36L1, TRIM16L, DIDO1, RBM39, INTS2, AXL, FUT1, CD99L2, H2AJ, H4C11, RPL7, ANP32CP, DPYSL2, RPLP1, E2F3,
HDAC2, FOXO1, EGLN3, SNRPN, H4C9, CISD1, NECTIN1, LEFTY2, ARF3, BUB1B, SFRP2, VIM, KCNN2, TSHZ1, NOC3L, H4C12, SLC44A1, EAF2, PYHIN1, TUBB, CPS1, CDYL, FKBP7, SNRPA, ORC1,
SMAD3, TRIM24, ADD3, NR6A1, ILF3, OLFML3, ANKRD1, H4C1, DLL1, SETSIP, PTN, KNTC1, TWNK, CDH2, FEZ1, NUP160, INHBA, MRPL15, CNOT2, KIF11, H4C16, PTPN2, CCL2, IGF2BP1, KIF13A,
TOP2A, ARL4D, FAXDC2, RRS1, BUB3, RPS3A, NANOG, H4C15, AP2A1, IGFBP2, USP44

Set: PMC2813300-pone.0008960.s011.xls-SOX2 Targets In Human ESCs-Gene Symbol SOX2
Study: PMC2813300
